# SP1_HCT116_hg19_2

Organism: Homo sapiens
Source: Harmonizome dataset ENCODE Transcription Factor Binding Site Profiles
Set type: transcription factor binding site profile
Association: gene-transcription factor binding site profile associations by binding of transcription factor near transcription start site of gene in cell line
Measurement: transcription factor DNA-binding by ChIP-seq

Genes (1938):
KDM5A, VCPKMT, INSR, FAM185A, SURF6, MTMR12, PTP4A2, HNRNPA1L2, PRR19, MAGT1, RFXANK, DENND4A, MIR4756, GCLC, HS2ST1, BBX, CYLD, SRP9, KRTAP4-12, ZNF776, ZCCHC4, MCCC1, EMP3, LINC01559, QRICH1,
PRKDC, EHD4, WBP1L, CDK1, ANKRD11, H2BC21, HMGCS1, KCTD5, YIPF1, DNAJB4, SYPL1, ZMYM3, GGPS1, ZNF77, PPFIBP1, MIR3651, CNOT3, PXMP4, TOB2, KCNAB2, GTF2B, GATAD2B, DKKL1, SUCO, ANKRD65,
NGDN, DDIT4, RAB6A, TMEM167A, PEX1, KATNB1, CALR3, IARS1, USP20, STPG1, EDA, PRPF31, MCM6, GRK6, LRATD2, SLC35E2A, LIN37, TTC23, SPRYD3, GSK3B, N4BP2, ZDHHC16, KANK3, PCYT2, RPN2,
H2AC25, MAT2B, ATG9A, LMBR1L, DCAKD, CEP131, KMT5A, KRTAP4-9, ZNF624, RNU12, POC5, PCNX3, SH3RF2, ETHE1, DCAF15, KBTBD8, UBE2I, ZNRF2, YBX1, DDX39A, ITGA2, SNORA84, DSTN, CHCHD2, CITED1,
ZFYVE21, APEX2, LRRC27, TRIM9, CDON, EEF1E1, CNOT1, CENPE, ITPKC, ESCO2, PLGRKT, COQ7, MROH8, XRCC3, HIRA, CDC42EP3, MAP3K11, SNORD60, SPRYD4, HNRNPC, NUMB, CREB3L2, SEPTIN7P9, ALPK1, PAF1,
PHTF2, SH3GL1, AURKAIP1, SGO1, BYSL, LANCL1, H2AJ, TBL1X, EPHA1, LRIF1, RFC3, LOC100132781, NABP2, RBM15, PTPN12, PMEPA1, PROSER3, NFATC4, RPS2, TSPAN31, LRRC1, ZNHIT3, EMX1, YJU2B, HSD17B12,
CDR2, TMEM126A, CLSTN1, LMO4, SLC25A39, APLF, SNORD114-31, ERCC8, PIN1, MIR4645, ZNF555, AMER1, MED30, ARRDC4, H2BC7, OSBPL1A, COX14, SUN1, TARS1, PCLO, NONO, GLO1, ANP32A, ACO2, PAN2,
ZNF350, RSBN1L, UROD, VPS26B, TDP1, DLGAP5, ZNF326, ZMYM5, LIPH, LDLR, ZNF823, TNFRSF12A, RIMOC1, ATP5PD, SACK1D, ELF1, PPP3CB, H1-4, PUM3, MYCBP2, LRRC28, GTPBP3, HDAC4, TCERG1, E2F1,
LOC100507373, GET3, CHP1, NXPE2, GLIPR1L2, FBXO16, SETD1A, AK2, ACTR3, TIMM17B, MRPS28, TFPT, MAST4, MORF4L2, RGS9BP, WFS1, ARL13B, PNRC1, ITSN1, RPP14, SAT1, MLLT1, LOC554223, ME2, ELMO2,
ZNF500, RDH14, POGZ, MCM8, AP4B1, CLPTM1, SLC25A33, SORT1, ARID4B, CDKN3, TLR6, LAS1L, YIPF4, UBL5, ZMYM2, CAMTA1, UFD1, JPT2, PAIP2B, SAMD4B, HLF, ACYP1, RAB8A, HSP90B1, LOC644656,
NDUFB3, HNRNPK, CENPU, ACOT8, PKP4, CREB3L3, SREBF2, ARL6IP6, MIR100HG, C1D, GNA12, GHITM, ABCA11P, GRPEL1, PDE6D, SYTL5, ZNF687, GALE, ZNF431, MCC, PABPN1, TUFT1, IGFBP6, RCAN1, MPV17,
MACC1, GGCT, KIF16B, PANK1, TPRA1, KLRC4, TIAM1, NCDN, CREBRF, MCM3, PPP2R3A, HAPSTR1, SBDS, TRIM45, ANXA3, TRAFD1, SELENOS, ASPM, TCEA1, H2AC4, RAB8B, DOCK7, NR2F1, CUEDC1, UBALD2,
TOM1L2, EBP, HYCC1, POR, SEPTIN7P2, TROAP, NDUFAF2, DAPK3, MIIP, GMFB, DICER1, RNF224, DUSP10, VIRMA, TSR2, POGLUT2, NDUFAF1, ATP8B1, DHX32, ZBTB5, MSL3, RNF128, JUP, CACTIN, ATG2A,
ELP2, SETD3, MAP3K7, PPM1L, METTL17, CUL2, GINS1, UBA1, MED29, MAOB, HMGCR, CHD6, ATPAF2, DPF1, UNG, ANKRD39, ANAPC5, IFT80, CCNL2, MIR638, CCDC6, PROM2, DCP2, RAB4B-EGLN2, RELL1,
ACTR1A, C21orf91, RPL18A, STARD4, NUDT21, RAD51B, ACP3, SYT5, DIABLO, WDR31, TOP2A, BRD3OS, PPP6R3, TTLL5, TDRKH, ADIPOR2, UPP1, LOC728084, IARS2, HPF1, TGIF1, SLC25A3, OIP5-AS1, OR7G3, SUZ12P1,
C12orf75, INCENP, POFUT3, ARID1A, CHCHD3, ING2, LIPG, CDCA2, EXPH5, GTF2IRD2B, NUCB2, CTNNBL1, RFX2, STK17A, SRSF8, H2AZ2, VRK1, LOC339874, TRAF7, SHC3, GID4, TSPAN3, CLDN16, SOX4, IZUMO4,
TCF3, PDCD6, SNORD58B, POLR1A, DROSHA, TNKS, SNHG9, TFPI, DNAJC14, H2AC13, WDR89, FZD1, SNX15, HSPA5, SPRED2, THAP9, DRC12, TEPSIN, EPB41, EFCAB11, MPRIP, GINS4, TRIM38, H2AC14, TCN1,
EVI5L, FAM86DP, NUP43, RCL1, PSMD4, ZNF138, CHEK2, MVK, DBP, ULK4, SLC25A25, RNF44, OS9, MYO5C, MIR3148, ARX, ZMYM6, SSBP1, NUDT6, RWDD4, SLX4IP, TMEM183A, ALKBH3, ARMC6, SYT1,
MRPL4, DDX49, KRT19, PRKACA, TRAPPC11, USP49, ANO8, DGUOK, BORCS6, EEF1E1-BLOC1S5, H2AC7, PPP2R5A, QRSL1, NSDHL, CTNNB1, RARS2, DDX10, NUDT2, H2BC14, NME7, GUSBP2, PEX13, IRX5, PRR11, BLZF1,
ZFYVE1, CDS1, HIF1A, LOC100130417, KHDC1L, NPC2, ZNF17, SC5D, SNORD114-20, MYL12A, ZNF564, INPPL1, TMEM256, PXMP2, BRWD3, OTUD5, ELP4, TRAPPC6A, LINC00235, ZNF816-ZNF321P, BUB1, SRI, LOC100288069, TTYH3, METTL15,
IL6ST, TENT5B, DCBLD2, RPS6KA5, FAM76A, EFCAB6, C7orf57, SSBP2, IPMK, LOC100505782, CYTH2, ENPP5, SPRING1, HIBADH, LAMTOR4, LOC344967, MALAT1, H4C16, MIR936, CHLSN, HIKESHI, SBDSP1, STX19, LMTK2, CENPK,
MPC1, LNX2, CWC15, MTERF2, CTTNBP2NL, GALNT18, FYN, ZNF267, SGMS1, PHF5A, SYTL3, EPG5, ZSWIM3, AP3B1, PTPRH, RAB39A, STAT3, ADRM1, RPS12, CCDC61, SNORD101, MYH9, WARS1, CALR, TBX18,
INTS3, BBC3, HBP1, ATF6, FDFT1, RNF31, ALG10, FLACC1, BRCA1, HYKK, TRIP10, MIR583, RMI1, NUDT16, ENTPD3-AS1, TMX2-CTNND1, MCM4, AP2A1, HTT-AS, ANKZF1, RHOQ, H4C12, COTL1, TMPO, TMEM45A,
PSKH1, RNF217, CYP51A1, ERLIN2, FRYL, C19orf44, COLGALT1, TMEM259, MRPL32, GCDH, USP42, MRPL28, UFL1, GNA11, MGC72080, LOC100289561, RPL17-C18orf32, AGFG2, KDM4D, ANO4, ZNF91, CS, CWF19L1, MRPL40, ZKSCAN5,
PPP6R1, GPBP1, RNFT2, DHTKD1, COX8A, MEX3C, NUCKS1, SMARCA2, LSMEM1, BAZ1B, SFXN5, KMT5C, IL31RA, PIGM, ZDHHC9, USP15, EP300, SEPHS2, HOOK1, DHX33, DNAJB5, IQCF1, DNAJC12, ENSA, SLC25A44,
MED7, PTPRE, MIR3926-2, AP3M2, CDKN2D, MAGI3, SCAMP1, MZT1, CASP9, SLC75A1, TYW1B, HSD3BP4, MIR30A, MAEA, MFAP3L, LOC100507217, SOWAHC, CRY2, FAAP24, RPL23, PGD, FBXO24, GLI1, AKAP17A, NUCB1,
ZNF143, SNORA64, ACTMAP, MIR3153, COPE, WIZ, AIFM1, ASPH, SLC39A1, GPR137C, ANKHD1-EIF4EBP3, H4C4, CDCA5, CALB2, NFKBIB, DCAF7, ZBTB20, ZNF211, MIR561, ZWINT, RNF151, RBMX, P2RX6P, PIGA, LMCD1,
RAB40B, SNORD114-22, TBCD, WWP1, ASB9, TMPRSS11F, IMMP1L, RER1, PUS10, MAP2K1, CALCOCO1, ZNF85, NBR1, FICD, FBXL19, PPWD1, HNRNPAB, SMAD2, CRYZL1, GON4L, H1-2, CETN2, DIRC1, ALKBH6, ANKHD1,
FAM156A, C1orf159, ZNF417, MIR3193, LRPPRC, ARHGEF10, VASP, UBE2S, RAB40C, CABLES2, METTL13, MIR3165, DMAC2, H2AC17, UBC, RAD51AP2, SNORD114-21, ROCK2, H2BC26, VCP, ZNF646, EPB41L4A-AS1, MIR658, KIF14, SAP130,
H2AX, ZNF704, TJP2, WASF2, SH2D3A, FASTKD3, TOMM40, RTBDN, POT1, FAM76B, NDUFAF8, UBE2T, H2AC20, RFWD3, RBX1, RBL2, ITGB1, GOLGB1, SLAIN2, ISOC2, EMC2, RRAS, GPR158, RPA2, GORAB,
NRDC, NTAN1, SYT7, MIR3649, TOP2B, LEKR1, H2AC15, BCAS3, H2AC11, ASB5, TAF1, GET4, MPV17L2, TMEM184C, FARP2, YPEL5, STAT2, H2BC4, CDCA8, ANKRD27, KLF6, ABHD8, EMC9, DAPP1, RPP40,
FLAD1, NECTIN3-AS1, BFSP1, TPX2, SPMIP3, UVRAG, ZNF827, CKAP5, LOC440600, ADGRL1, MIR938, ERI1, SFN, POLR3A, MTOR, PNN, FAM3C, CEP44, NR2C2, PTCD3, MCM10, KIF1B, PPP1R13L, PRC1, MIR22HG,
AKR1B1, NAALADL2, HTT, MYLIP, SNORD114-23, LIN54, TRIM68, EMD, PPP2R1A, SNORD114-26, ABHD2, PIN4, RELCH, DDA1, MIR4761, ZSCAN20, NFKBIZ, ZNF44, CUL3, CETN4P, PTTG1, RP2, TES, GCA, TTC41P,
CASZ1, NECTIN3, ZNF680, PROSER1, FBXO48, H3C10, GGA1, CCNG2, ATXN2L, PGP, GABARAPL1, CKS2, USP3, PHF14, GLRX5, UVSSA, TTK, MACO1, ELOVL5, SMPD1, CHD8, RUMY2, TULP3, RBPJ, STX1A,
CEP164, CHMP1B, WDFY1, RUVBL1, TNFSF18, FOSL1, CENPQ, CEP41, TLE1, PLEKHA8, INCA1, INO80C, MTFR2, H2BC5, CRTC2, PRR14, CCNG1, MBD2, ZNF416, CYP2R1, KCNJ18, WWOX, C1orf226, TARS2, AEN,
HSPA2, TULP2, C11orf68, FAM43A, GOLPH3L, SMAD6, RAD18, KLF5, MNS1, BMAL2, RTN4, SLC16A1, ABHD12, SLC46A3, TPP2, SCFD2, H2BC13, CCDC25, PRDM15, PCNT, MIR3143, SPATC1L, MIDN, RPL26, DCAF11,
WBP1, SCAF1, SLC25A6, DNM2, C9orf72, CISD1, LOC645513, USP16, MT2A, S100A10, ZMYND8, ZSCAN32, TLN2, LINC00862, TM9SF2, SNORD54, FHIT, REEP6, SNRPF, HYAL2, PIM1, NXT1, LINC01011, KCNQ1OT1, CAND1,
GPR87, PLEKHH2, IFRD1, MRPS30, OSMR, NCAPD2, PNO1, ZFAND4, PMF1-BGLAP, MPP2, TEAD2, H3C4, KLHDC10, RRBP1, SELENOW, KDM6A, WDR45, ARL14, KLRC4-KLRK1, PLEKHH3, ZNF774, C1QTNF6, AFAP1, MED19, STK11,
YPEL2, PMF1, SWSAP1, ZCCHC14, WIPI1, TOB1, CNEP1R1, ARL14EP, TUBB4B, ARL6IP1, PNPT1, H3C1, CANX, RNF26, SCOC, UBE2F-SCLY, HTR7, RND1, COX16, ERGIC2, MPHOSPH8, CYCS, UBAC2, TPRN, NFKBIL1,
PDXP, ZNF718, TRIM35, CCDC162P, MTR, IER3, MID1IP1, ERCC1, HEPH, H3-3B, CARM1, CCDC148, MAP3K9, ABCA12, TLE3, ZSWIM1, OSBP, ATP6AP1, MYH10, CDCA3, MXD4, KDM3A, AIRIM, ACBD7, ANKMY2,
ATAD3A, LOC148413, WHAMM, MAD2L1BP, CENPF, PC, PCSK4, SHTN1, FJX1, PRKCI, DHPS, MON1B, ZNF174, TIPE1, FBXO9, PRECSIT, CFAP20, CHST11, EDEM3, PPM1K, EZH2, ARID4A, CAPS2, KLRC3, RAB11B,
ERV3-1, ERCC2, KLHL41, VAC14, SUGP2, KRT23, PPBPP2, ADD1, ZNF548, FANCF, RAB5B, NEU1, CCDC85C, IFT27, PIK3R3, PRPSAP2, MALT1, HUS1, CNTN1, GHDC, ANP32E, ZNF784, HMGA1, HNRNPD, ALG10B,
ATF7, SRPRA, RCC2, LAMB2, UBE2F, RP1L1, PWWP2A, MAML3, WDCP, SIRPB2, GYS1, UBP1, NR1D1, OR10S1, PIGN, FAM110A, SNRNP48, BTF3, FH, SLC2A8, TSN, MOB3A, DCAF1, TAB3, BAHD1,
ZNF749, SLC35E2B, ZNF599, COQ8B, HSF2, CHAF1A, CNPY3, EIF5A2, SLC25A36, SNRPD3, ZNF714, SLC39A6, SCARNA2, PER2, LOC100499194, FLJ42351, ABCA7, HJURP, RTN4IP1, FAM111B, LRIG1, KANSL2, STKLD1, DRAP1, TTC4,
CEBPG, CXCL8, TACC3, VWA5A, RCOR1, SAXO6, CNGB3, BAZ2A, SLC25A53, LOC399715, PPP1R3F, DYRK1A, IL4R, PPAT, CDK8, HOMEZ, POLA1, OASL, SPATA24, ARG2, SLC25A28, CHCHD6, CYP1A1, PRPF40A, BICRA,
NR1D2, IGF2BP3, SMIM10L2B, TSPEAR-AS2, MSTO1, PDHA1, ATR, ZFYVE26, CCNB1, PAFAH1B3, STARD3NL, GTF3C5, DDOST, FAM53C, ZMIZ1, SYVN1, LRRC56, SELENOK, RASSF6, FBXO8, HERC3, KHSRP, ATF3, ABL1, GOLT1B,
ABHD17A, GPR108, ABCB8, LTN1, ETV6, RECQL, MTMR11, SNHG10, KDM4A, H2BC11, DNPEP, ZNF724, PHLDA1, LNPEP, APOLD1, DNAAF3, HLTF, TESK2, MECP2, TUT7, TANK, H3C12, HS3ST3B1, HINT2, ING4,
LOC283194, CENPA, PPP2R5B, TMEM60, MMAB, ZNF277, NEK10, PRMT1, ARL6IP5, ALDH4A1, HNRNPL, PMVK, UPRT, RWDD1, MYEOV, TOM1, MIR3654, MIR4442, TMEM205, CCDC9, HSCB, MIR100, STXBP5, SNORA78, IGSF9B,
DCUN1D4, SLC39A3, L3MBTL2, KLLN, NCOA2, PAICS, DIAPH1, BCAT2, FERMT1, TBC1D10B, SNORD58A, ARMC1, PODNL1, WDR19, PDXDC1, DNAI3, LSM4, DET1, H2BC17, TRAPPC9, TMEM14C, ZMAT2, MTMR14, ZNF766, CCDC12,
R3HDM1, CEP89, CITED2, H2BC12, FAM117A, ARID5A, NPHP1, CDIPT, SPRY1, H2AC6, TBC1D22B, MTRR, NCAPD3, LRP10, RNF5P1, ZBTB3, PLAU, ST20-MTHFS, ORMDL2, PRELID3A, BLOC1S3, ZBTB7B, MIR4713, CCDC159, DNAJB1,
RAP2B, RBM27, MAMSTR, CYB5A, YIF1A, CBX5, SRFBP1, SCAI, GTPBP1, RBM8A, PIP4P1, MIR4799, PPP2R5E, HMGB1, PDCL, NUBP2, TBL1XR1, IGSF8, USP36, MIR1281, ATF7IP2, ANXA1, DNAAF10, FZD2, ZCCHC2,
DIAPH3, MBIP, FBXO33, FRK, C9orf78, RALGAPA2, DEPP1, ZNF107, LINC00240, RNF114, FAM222A, DNAJB11, FKBP3, SLC51B, MEMO1, INTS10, TNFSF15, DCPH1, ARAF, ATP6AP2, MSMO1, EIF4A1, SP2, PPP2R5C, RRAGC,
E2F6, HIVEP2, OTUB2, FAM204A, SMC4, EFCAB14, MIR4462, CALM3, DCTN4, IMMP2L, ZNF688, USF3, FAF1, RBMS2, H2BC15, NAP1L4, DRC3, PDXDC2P-NPIPB14P, HDGFL2, MIR21, H4C2, FAAH, BMF, CRBN, MMUT,
AIMP2, KAT6B, STT3A, IGSF9, HOXC13, TMEM134, USP12, ATAD3B, ERLN, CCNI, TMEM183BP, CLUHP3, MKKS, SPSB3, SIRT2, ECSIT, OPA3, RTRAF, MIR4479, TMEM245, PPM1B, AKAP8L, ASF1B, ATP2B4, ETF1,
BCL2L15, MIR4503, VPS4B, SAP30L, UPF2, CDC25A, AFG2A, MIR30B, CREB3L4, LRCH4, HRAS, USP5, HMGA2, BBS12, ARHGAP19-SLIT1, ADIPOR1, PGK1, SFPQ, POLR1G, SDF2L1, STRIP2, WASH2P, DUSP6, HDAC6, EXOSC1,
PCYOX1L, MRPL51, MFSD12, EIF3F, STK40, CYSRT1, KCTD7, UTP11, BRIP1, STYX, RPL22, MIR549A, MSANTD4, ZDHHC5, QPCTL, TMEM217, PER3, FAN1, TADA1, RNU11, RHEB, MPND, STIP1, BORCS8, ZFPL1,
NLK, FOXN2, HIVEP1, ZNF695, TEDC1, BABAM1, DAZAP2, MIRLET7A2, AKR1E2, TRAPPC2B, MORN1, ATP6V0A2, UGDH, KAT8, CDC6, RFX1, ZNF57, SNRPA, TCFL5, GBE1, CIT, KANSL3, TCP1, SNORD61, PEBP1,
CPS1, FLYWCH1, KIAA0319L, EML2, EPB41L5, ATP6V1G2, KCNJ11, RBM42, TLX3, GTPBP2, FBXO11, GPX4, BMAL1, KLF9, POLR1D, SEMA6A, TRIB3, TPCN1, NHLRC3, ZNF620, C22orf39, TYW1, BRWD1, DHDDS, ATP7B,
INTS4, CDK19, ALDH6A1, NHP2, TTBK2, OSBPL2, MYL12B, UBE2C, NCOA6, SERPINB1, PACSIN2, ZNF451, CPPED1, VBP1, DICER1-AS1, POLR1H, KPNB1, NXT2, GARIN2, RALGPS2, ACTR10, BPNT1, CABIN1, FGFBP1, SUN2,
KAT7, CKAP2L, ORC2, TMEM256-PLSCR3, EIF2AK3, ATP2A1, POLI, PXT1, PSMA2, TRIM25, UBAC2-AS1, NFATC2IP, SNORD114-29, NBR2, MTTP, SHKBP1, G3BP1, AKTIP, SIVA1, CMSS1, ZNF689, TNRC6B, MEF2D, NR3C2, ALDH3A2,
TMEM129, PXK, COX6B1, HNRNPA1, HECTD3, ARL4A, MIGA2, TMEM94, ANKRD16, NIBAN2, RAB4B, HSPA13, DNAL4, PGAP2, SLC30A1, SKA2, UBA6, ZNF613, ERI3, CA3, WDR25, KCTD20, MARCHF2, NOL6, CNOT10,
DUSP23, SLC26A2, MAOA, ACAP2, LIN52, ETV5, RPL17, ATP8A1, COPS4, S100A2, CDC45, IQCE, TMPRSS11D, EIF3B, LINC00184, XRCC4, HMGN1, MLEC, TMED2, BTN3A2, NMT1, C19orf53, VPS35, MED20, LYNX1,
SNORA21, KRTAP2-4, TMEM53, TMEM160, FANCM, MANF, SF3B5, ATP5MC1, PET100, NFE2L2, TICRR, TXNDC16, BORCS8-MEF2B, C2orf42, C9orf85, FMNL3, KLHL25, RBP1, CAPN15, IVD, NDUFS8, CDC25C, PSMA3-AS1, IFT52, PTK2B,
GPR39, BPGM, TIMM50, ZNF419, SLC7A11, PARK7, KCNJ4, APBB2, YJU2, GADD45A, TMCC2, RNF138, ZNF100, NEMP1, HSPB6, HMGB2, PLCL1, ALG11, ZNF335, TMTC4, NFIA, PRSS22, ZRANB3, VCF2, WDR43,
FCHO1, RMND1, WBP11, YWHAB, ABCA1, ORC6, C19orf48P, CDC23, SLC25A42, CSNK2A1, LOC100630923, EMP1, ZFAND2A, FAM120A, STK35, TTF2, SPC25, RPS20, KCTD2, POLDIP3, DBF4B, GINS2, RCN2, ZBED2, BAIAP2,
GATAD2A, SPAG7, PPP1R37, PLAG1, PAM, ZNF552, TPRG1L, USP9X, HES1, ZCCHC3, USP45, ZNF430, MEGF9, CNOT6, SNORD114-27, TRMT10A, CPA4, ATXN1L, RBM48, OGFOD1, PDE8A, ATP5F1E, TTI2, LY6K, SPC24,
BZW2, FOXRED1, UBE2B, ELK1, PNPLA8, FOXK2, MIR4472-2, UXT, PTOV1, ORC3, ANKRD22, MDC1, LAMB3, CYB5B, FKBPL, ZNF816, CHCHD7, ID1, XPO1, LYRM7, ERCC5, MIR3652, H4C1, TOMM40L, ONECUT2,
GEMIN8P4, CATSPER3, STEEP1, H4C3, ARVCF, NKX6-1, ZSWIM4, LOC389247, YAP1, EPS15, MTMR4, EDF1, PIK3C3, ESS2, ENOX2, SIDT2, PI4K2A, MYH14, FAM184A, SLC20A1, SLC30A6, FKBP8, DOLPP1, ANKRD54, RUVBL2,
CPD, C21orf58, SP1, CAPN2, SLC15A4, RTF2, MIR1288, ZNF595, SNORA13, SURF4, HYCC2, PSME2, LMAN2L, SEL1L, MIR4470, LCA5, SHB, SNORD59A, DRC10, ZNF547, MST1R, ILF2, DCLRE1B, FAP, PNPLA6,
IL20RB, MIR4439, FBXL19-AS1, NAIF1, H2AC21, COX7B, MIR4726, SLC33A1, GNAZ, WDR74, SCAND2P, MIR4282, RPLP0, SELENOF, NOP14-AS1, APOC1P1, DDX59, AP3D1, ATP5F1B, CCDC77, MCM5, TBCCD1, CENPI, ZNF628, ZNF608,
KDM4B, HRH1, ST20, HIP1, LSR, C5orf22, OXSR1, MIR4651, CLEC16A, TRAF2, MIR3926-1, ICE1, BIVM, GUCD1, SCARNA13, EFNB2, LCMT1, CCNA2, SNRPD2, PTGES2, SLC38A2, IL1RAPL1, LINC00114, C12orf60, MRPL18,
UCA1, CDKL5, DDX60L, SEPTIN10, KIF24, ZNF367, CASKIN2, TMEM97, FRMD5, PQBP1, COPZ1, BORA, ALKBH7, KDSR, ZNF668, MIR591, RPS19, NOCT, KRABD5, MED24, GBF1, H2AC12, RAB28, RARG, PEX19,
MIR1470, AGPAT1, LOC100131496, MAML1, RNU4ATAC, BTG1, CTNND1, TGFB1, CRNDE, ZNF691, RNPS1, ABCG1, WDR81, TYK2, SCARNA27, FKBP14, BHLHE40, ISCA2, GLCCI1, KCTD9, ZNF443, H3C2, NPHP4, ANO10, ABHD17B,
SMIM10L2A, POLE, CASP8AP2, CLUH, PMS2, PHPT1, SIRT4, SELENOO, DOCK4, VAMP1, TTC21B, IDI1, PTMA, OSTC, EXOC6B, GPC4, FER1L4, SERPINA3, EXOC4, RAD54L, RHCG, PRDM7, SLC9A1, PGRMC2, ERG28,
PTEN, C12orf57, BRPF3, ATAD2, KIF1C, RAP2A, ARHGAP19, SERTAD3, SSR3, HRCT1, ZNF92, MRPS10, SMARCD2, MYO6, R3HCC1L, TLE6, DCAF4, SNORD114-28, ZNF8, STX5, BUB1B, FAR1, TRIM5, MXD1, ZC3H6,
ADGRV1, ST20-AS1, SARNP, PCLAF, TMX2, SH3D19, FBH1, EXD1, HOXA4, TSEN54, NUP98, FOXO3, SPTLC2, DEXI, PIKFYVE, TMEM161A, NPTN, DUSP19, MCTS1, FUT2BP, HECA, MIR4729, SSBP3, ARMH1, CEP152,
MOSPD3, ACTL6A, HNRNPUL1, SUFU, GOLM2, THOC6, MRTFA, STIL, VPS72, HMG20B, TMEM198B, NF2, ANKRD13A, IRS2, RMI2, TRMT6, CCNK, MNT, OAZ1, HNRNPA1P10, FAM120AOS, NUP93, GALM, PRR14L, IVNS1ABP,
OPA1, TAOK3, EOLA2, ABT1, MIR3175, CEP57, PLCB4, HNRNPR, SRPX2, SPATA12, ATP9B, TECPR1, XAB2
